# GO0009414 response to water deprivation

Organism: Rattus norvegicus
Source: miEAA, miRWalk GO mature

microRNAs (1):
rno-let-7d-5p
